regulation of AMPA receptor activity (GO:2000311)
Danio rerio, FishEnrichr library GO Biological Process 2018

Set type: genes annotated to a Gene Ontology biological process

Genes (21):
shisa8b, cacng2a, si:ch1073-450f2, shisa9b, cacng7a, shisa9a, shank1, cacng7b, cacng8a, cacng4a, cacng3a, shank2b, cacng3b, cacng2b, shisa7b, cacng8b, cacng5b, cacng4b, shank3a, cacng5a, shank3b
